Organism: Homo sapiens
Source: ChEA3 tissue library, colon
Content: genes co-expressed with the factor in samples of this tissue

Co-expressed genes (300):
UBASH3A, TMIGD2, HCST, CYTH1, SH2D1A, GMIP, FASLG, SIRPG, NMUR1, TRIM38, GRAP2, TMEM175, FERMT3, CYTIP, TIPE2, CD5, C1orf162, CD247, GALT, PLD4, TNFRSF13B, DENND2D, NPL, THEMIS, ZNF606,
UBXN11, GAPT, CD160, IGFLR1, CCDC159, PHF11, NRROS, PTPN7, USF1, PCED1B, SPOCK2, TRAV9-2, NKG7, CARD16, TMEM134, GZMK, SLA2, TRGV9, TRAV26-1, SPIB, TBC1D10A, FLT3LG, STARD5, AC241585.1, TRBV5-1,
TRBV28, TRBV6-5, ANKMY1, NCF4, SPSB3, LIMD2, CARINH, OXNAD1, MSRB1, CD28, ARL11, TRAV27, FCHSD1, IL16, RNPC3, APBA3, BORCS8-MEF2B, ZNF767P, SNX20, TRAV19, CEACAM21, CD96, RGS10, TRBV19, SMAP2,
SIDT1, RNF146, CASP8, CEACAM3, XCL2, CD2, TRBV7-6, LYL1, MIF4GD, B3GNT8, GMFG, CD52, IRF9, ZNF226, PRMT2, TCHP, RP11-77K12.1, RP11-20I23.3, CD74, LINS1, SLC31A2, NDUFA7, ZNF682, IFI35, BBS1,
RP11-849H4.2, TMSB4XP4, MSL2, DR1, IL12RB1, TRAPPC14, PLPBP, GZMA, ZNF577, F8A3, TREX1, TRABD, COMMD7, UBE2L5, KLHDC7B, IFFO1, FSAF1, PIN1, KLRC4, SLC43A2, UBA7, ALOX5AP, CD3D, SELPLG, TRBV6-2,
CHMP6, XXBAC-BPG246D15.9, RP11-497H16.7, PIAS1, TMEM143, ZNF687, PFN1, GOLGA7, STXBP2, RNF5, GNG7, ABHD8, AUP1, COPE, FOLR2, RSBN1L, ELL, BIN3, PEX16, AC011513.3, SLC25A53, DOK1, CDPF1, TPST2, AC104532.2,
WDR91, CD7, STX5, RNASE6, C1orf210, WASH3P, SFXN5, NUDT16L2P, LAMTOR1, DOK2, TESPA1, COG1, TRAV12-2, OST4, RETREG3, TAPBP, GIMAP1, GIMAP2, NRF1, ABHD14B, ST3GAL6, DNAJC15, SLC35A4, GPR34, CXCR3,
TRAV2, CD27, IL17RA, DCAF6, SLC29A3, LRRC24, CXCL14, CDK2AP2, LST1, RP11-80H5.5, ATAT1, SGF29, TMC8, ZNF691, C14orf119, TAMM41, C19orf53, ARHGAP25, STX7, NDUFA3, TRBV15, N4BP2L1, ABCC10, NDUFC2-KCTD14, PCTP,
ADIPOR1, RP11-404P21.8, GRB2, CTB-133G6.1, TP53I13, PSMB9, TRAV29DV5, ABCC11, CD6, ZSCAN18, ZBTB17, TPP1, CD180, PLPP6, TENT2, MED22, NPHP3-ACAD11, ZNF71, TRIP4, ZNF672, SGSM3, FAM110A, ZNF706, MAGEH1, ZNF576,
DMRTC1, C16orf54, MTG1, CLECL1, TMED5, REEP4, SYNJ2BP-COX16, HBA1, CCL15-CCL14, B2M, PRR15L, MFSD8, PTPN6, AC245100.1, MED25, TSLIG1, B3GAT3, CISH, DCAKD, ZFP64, BLOC1S4, SMIM19, CAAP1, DFFB, EMC4,
RP11-561C5.4, MAP1LC3A, RP4-613B23.5, PPDPF, MARCHF3, TICAM2, ATP6V0D1, ZNF346, DTNBP1, C9orf152, ATP23, MANSC1, STAC3, ANKRD44, ETFRF1, FARS2, COPS5, TAB1, LSP1, RABGGTA, BOLA3, SH3BGRL3, ZNF775, SIRT7, RP11-244H3.4,
RP11-255H23.2, RBX1, TRAV38-2DV8, MCEE, CIMAP1B, CORO7, SIT1, ISCA1, ZNRF2, RANBP3, EAF2, PRSS3, MAT2B, CIAO3, MRPL34, TRAV1-2, ZCCHC10, PLPP5, TCN2, NAA16, DTHD1, NBR2, STAM2, SUSD3, BRK1

Transcription factor: SCML4 (Scm polycomb group protein like 4)
